microRNA set: Hcrtr2
Species: Mus musculus
Database: miEAA, miRTarBase mature

microRNAs (1):
mmu-miR-3969
